# GOBP_INTERFERON_BETA_PRODUCTION

Organism: Homo sapiens
Source: MSigDB 2026.2.Hs, GO biological process

interferon-beta production

Members (58):
- ARRDC4 (arrestin domain containing 4)
- CACTIN (cactin, spliceosome C complex subunit)
- DDX3X (DEAD-box helicase 3 X-linked)
- DHX35 (DEAH-box helicase 35)
- DHX9 (DExH-box helicase 9)
- HMGB1 (high mobility group box 1)
- HMGB2 (high mobility group box 2)
- HSP90AA1 (heat shock protein 90 alpha family class A member 1)
- IFIH1 (interferon induced with helicase C domain 1)
- IRF1 (interferon regulatory factor 1)
- IRF3 (interferon regulatory factor 3)
- IRF5 (interferon regulatory factor 5)
- IRF7 (interferon regulatory factor 7)
- ISG15 (ISG15 ubiquitin like modifier)
- LILRB1 (leukocyte immunoglobulin like receptor B1)
- MAVS (mitochondrial antiviral signaling protein)
- MIR26B (microRNA 26b)
- MORC3 (MORC family CW-type zinc finger 3)
- NLRC3 (NLR family CARD domain containing 3)
- OAS1 (2'-5'-oligoadenylate synthetase 1)
- OAS2 (2'-5'-oligoadenylate synthetase 2)
- OAS3 (2'-5'-oligoadenylate synthetase 3)
- POLR3A (RNA polymerase III subunit A)
- POLR3B (RNA polymerase III subunit B)
- POLR3C (RNA polymerase III subunit C)
- POLR3D (RNA polymerase III subunit D)
- POLR3F (RNA polymerase III subunit F)
- POLR3G (RNA polymerase III subunit G)
- PPM1B (protein phosphatase, Mg2+/Mn2+ dependent 1B)
- PTPN11 (protein tyrosine phosphatase non-receptor type 11)
- PTPRS (protein tyrosine phosphatase receptor type S)
- PYCARD (PYD and CARD domain containing)
- REL (REL proto-oncogene, NF-kB subunit)
- RELB (RELB proto-oncogene, NF-kB subunit)
- RIGI (RNA sensor RIG-I)
- RIOK3 (RIO kinase 3)
- RIPK2 (receptor interacting serine/threonine kinase 2)
- RNF135 (ring finger protein 135)
- RNF216 (ring finger protein 216)
- SIRPA (signal regulatory protein alpha)
- STING1 (stimulator of interferon response cGAMP interactor 1)
- TBK1 (TANK binding kinase 1)
- TIRAP (TIR domain containing adaptor protein)
- TLR2 (toll like receptor 2)
- TLR3 (toll like receptor 3)
- TLR4 (toll like receptor 4)
- TLR7 (toll like receptor 7)
- TLR8 (toll like receptor 8)
- TLR9 (toll like receptor 9)
- TOMM70 (translocase of outer mitochondrial membrane 70)
- TRADD (TNFRSF1A associated via death domain)
- TRAF3 (TNF receptor associated factor 3)
- TRAF3IP3 (TRAF3 interacting protein 3)
- TRAIP (TRAF interacting protein)
- TRIM56 (tripartite motif containing 56)
- TRIM65 (tripartite motif containing 65)
- YY1 (YY1 transcription factor)
- ZC3HAV1 (zinc finger CCCH-type containing, antiviral 1)

Exact source: GO:0032608
